GO term: intracellular membrane-bounded organelle
Species: Dictyostelium discoideum
Database: Gene Ontology annotations
Description: Organized structure of distinctive morphology and function, bounded by a single or double lipid bilayer membrane and occurring within the cell. Includes the nucleus, mitochondria, plastids, vacuoles, and vesicles. Excludes the plasma membrane.
Identifier: GO:0043231
Synonyms: intracellular membrane-enclosed organelle
Parent terms: is a membrane-bounded organelle; is a intracellular organelle
Child terms with annotated genes: nucleus (1841); mitochondrion (625); vacuole (296); endoplasmic reticulum (442); endoplasmic reticulum-Golgi intermediate compartment (12); Golgi apparatus (300); cis-Golgi network (5); microbody (74); intracellular vesicle (728)
Aspect: cellular component
Further genes annotated only to more specific terms: 3728
Evidence codes: IDA direct assay

Genes annotated directly (2):
- cypB (cyclophilin B): located in, IDA PMID:10575348
- modA (alpha-glucosidase II): located in, IDA PMID:6361022
